Brain-derived neurotrophic factor (BDNF)
Therapeutic Target Database, clinical trial target

Gene: BDNF
Synonyms: Brainderived neurotrophic factor; Abrineurin
Class: Growth factor
Function: Participates in axonal growth, pathfinding and in the modulation of dendritic growth and morphology. Major regulator of synaptic transmission and plasticity at adult synapses in many regions of the CNS. The versatility of BDNF is emphasized by its contribution to a range of adaptive neuronal responses including long-term potentiation (LTP), long-term depression (LTD), certain forms of short-term synaptic plasticity, as well as homeostatic regulation of intrinsic neuronal excitability. During development, promotes the survival and differentiation of selected neuronal populations of the peripheral and central nervous systems.

Drugs by highest clinical status
Phase 2: PYM-50028 (agonist)
